positive regulation of cholesterol transport
Homo sapiens, Harmonizome dataset GO Biological Process Annotations 2023

Any process that activates or increases the frequency, rate or extent of the directed movement of cholesterol into, out of or within a cell, or between cells, by means of some agent such as a transporter or pore. (Gene Ontology, GO_0032376)

Link: http://amigo.geneontology.org/amigo/term/GO_0032376
Set type: biological process
Association: gene-biological process associations from curated gene annotations
Measurement: association by literature curation

Genes (32):
- ABCA12 (ATP binding cassette subfamily A member 12)
- ABCA13 (ATP binding cassette subfamily A member 13)
- ABCA3 (ATP binding cassette subfamily A member 3)
- ABCA5 (ATP binding cassette subfamily A member 5)
- ABCA7 (ATP binding cassette subfamily A member 7)
- ABCA8 (ATP binding cassette subfamily A member 8)
- ABCB4 (ATP binding cassette subfamily B member 4)
- ADIPOQ (adiponectin, C1Q and collagen domain containing)
- APOA1 (apolipoprotein A1)
- APOE (apolipoprotein E)
- CAV1 (caveolin 1)
- CES1 (carboxylesterase 1)
- CETP (cholesteryl ester transfer protein)
- CYP8B1 (cytochrome P450 family 8 subfamily B member 1)
- EEPD1 (endonuclease/exonuclease/phosphatase family domain containing 1)
- ENPP7 (ectonucleotide pyrophosphatase/phosphodiesterase 7)
- GPS2 (G protein pathway suppressor 2)
- LIPG (lipase G, endothelial type)
- LPCAT3 (lysophosphatidylcholine acyltransferase 3)
- LRP1 (LDL receptor related protein 1)
- NFKBIA (NFKB inhibitor alpha)
- NR1H2 (nuclear receptor subfamily 1 group H member 2)
- NR1H3 (nuclear receptor subfamily 1 group H member 3)
- PLTP (phospholipid transfer protein)
- PON1 (paraoxonase 1)
- PPARG (peroxisome proliferator activated receptor gamma)
- PTCH1 (patched 1)
- RXRA (retinoid X receptor alpha)
- SCP2 (sterol carrier protein 2)
- SIRT1 (sirtuin 1)
- TREM2 (triggering receptor expressed on myeloid cells 2)
- ZDHHC8 (zDHHC palmitoyltransferase 8)
